decreased phosphatidylinositol binding
Schizosaccharomyces pombe, PomBase single-locus phenotype annotations

A molecular function phenotype in which occurrence of phosphatidylinositol binding by a gene product (usually a protein) in a mutant is decreased. The affected gene product may be encoded by the mutated gene, or by a different gene.

Identifier: FYPO:0008328
Parent terms: is a decreased phospholipid binding

Genes whose perturbation gives this phenotype (2):
- scs22 (VAMP/synaptobrevin-associated protein family protein): scs22-3KA (amino_acid_mutation, Not assayed or wild type, microscopy) PMID:39110593
- scs2 (VAP family protein): scs2-T39A,T40A (amino_acid_mutation, Not assayed or wild type, Other) PMID:39110593; scs2-3KA (amino_acid_mutation, Not assayed or wild type, Other) PMID:39110593
